Organism: Gallus gallus
Source: Gene Ontology annotations
Aspect: biological process
Evidence codes: IBA biological aspect of ancestor; IEA electronic annotation

Genes annotated directly (1):
- GRPEL2 (GrpE like 2, mitochondrial): involved in, IBA; IEA

Genes annotated directly: involved in, IEA; IBA (4):
A0A8V0YYD2, TIMM21, TIMM23, TOMM20

Genes annotated directly: involved in, IEA (6):
HSPA4, LOC121108872, SAMM50, TIMM44, TOMM40L, TOMM7

Genes annotated directly: involved in, IBA (6):
DNAJC15, DNLZ, ROMO1, TIMM17B, TOMM22, TOMM70

GO term: protein import into mitochondrial matrix
The import of proteins with mitochondrial targeting sequence from the cytosol across the mitochondrial outer and inner membranes into the matrix via TOM-TIM23-PAM.
Identifier: GO:0030150
Synonyms: mitochondrial matrix protein import; protein transport into mitochondrial matrix; TOM-TIM23-PAM presequence matrix import pathway
Parent terms: is a protein transmembrane import into intracellular organelle; is a protein localization to mitochondrion; is a import into the mitochondrion; is a mitochondrial protein import pathway
